Organism: Homo sapiens
Source: Harmonizome dataset TargetScan Predicted Conserved microRNA Targets
Set type: microRNA
Association: target gene-microRNA associations predicted using conserved miRNA seed sequences
Measurement: association by computational motif search

Genes (430):
NKX2-1, ARL4C, CUX1, CDC14B, GRM8, MFAP2, FOSL1, CDCA7, JAK2, SERTAD2, PIEZO1, TMPRSS11E, CMTM6, ADAMTS1, COL6A3, BEND3, FAM13C, LYSMD3, PLEKHA5, FGD6, TMEM243, ELAPOR1, SPIN1, JAK1, PLEKHA3,
DUSP1, FAM91A1, ASCL1, NETO1, FHOD3, RAB20, MEGF9, FBXO38, PMEPA1, NOTCH1, MEF2A, HOXD13, SIX4, ID2, FGF11, FLT1, RABGGTB, TTC13, RHOBTB1, RNF145, CD40, EFNA1, FLNB, ZIC5, RBL2,
ARIH2, CSMD2, INTS6L, STAMBPL1, FZD7, RAC3, SYDE2, SNX4, RPAIN, ZNF750, C1orf21, NAPEPLD, PDZD2, H2AZ2, NLGN1, CDX1, FEM1C, PKIB, ANP32A, NEUROD1, UBR1, RAP1A, FST, PAX3, KCNH1,
ABCG4, COL13A1, ADGRA2, YWHAZ, RING1, CHSY3, CCNL1, SLC1A3, TSHZ1, KSR2, DPH5, AKIRIN1, PDE10A, LRP1B, MSL2, POT1, HACD4, LRRC7, TENM2, COG3, ZBTB2, NOC3L, LRP8, MATN2, DUSP2,
MYCBP2, PRKCI, PIM3, GJB3, PI15, CLK2, NUP188, MTMR11, SLC60A1, VAMP2, GLIS3, TCF12, SP3, PGCKA1, TFCP2, DNAJC13, RNF214, PRKAA1, DIAPH2, MCC, TTBK2, CPNE4, APLN, WAPL, RRAS2,
DDX52, GCA, PCK1, SZRD1, DLG2, CAP1, IRX2, SENP2, TMEM185B, TMEM185A, RBM27, RGS5, KIF20B, RBM20, MBTD1, PTPN11, REST, USP42, CAVIN1, PTPRG, DNAJC25, GRIP2, DLG3, BACC1, DCP2,
YY1, LIPG, PPIL4, POLA1, DESI2, BDNF, CDC40, PRDM16, NIPBL, TRAK2, HEATR1, DENND4A, ANKRD12, CCDC39, CYP26B1, COXFA4, ZC3H14, SLC41A1, INHBB, GAS7, ELAVL2, KCTD12, HNRNPDL, DNMT3B, ZNF362,
STIP1, TEAD1, KIAA1549, PAX7, ELL, ESYT2, SLIT1, PDE4A, GATA6, TMED10, EIF2S3, TMEM123, IRF2BPL, CDK4, IRF2, TRIL, SOX1, PDCD4, RGS7BP, ATP1B4, RIMBP2, TSHZ3, EFHD2, NOTCH2NLA, SH3BP5,
FAM120C, ALCAM, LRP11, CILK1, CALML4, SLC71A1, CELF2, AGFG2, TMEM108, MGA, EIF5, SHC1, FAM185A, SYNE3, CLCN5, RAB11B, USP14, SLA, ATXN7L1, SUV39H2, KITLG, PTEN, MFHAS1, TXNDC9, UBE2A,
ATP2A2, CHD6, TCEAL7, MARK1, HAS3, FOXP1, JRKL, NUFIP2, SOX9, BRD1, PHC3, NCOA1, KAT6B, GCLC, NANOS1, NALF1, PTPRT, CD34, JDP2, DHX40, FAM117B, IGDCC3, GLCE, ELMOD2, ELMO2,
LMO2, EDEM3, GTF2A2, PPP1R12A, KREMEN1, NAA25, PDGFRA, AFG2A, TMEM245, MRPL49, GCSH, INO80D, GLYR1, GATA3, PAX6, ATP11B, RNF220, SIX2, GTF2I, GORASP1, CLINT1, XRN1, M6PR, PPP1CC, ORMDL1,
GRIN3B, SLC71A2, NXPH1, BCL2, CLDN22, BCR, RAB6B, FRMD6, WDFY2, PURA, SLC16A12, TRAPPC8, FGF14, AGFG1, SPAST, ZNF513, PAIP2B, CRIM1, DCUN1D4, SIMC1, ATRN, SS18L1, PDZD7, CTBP2, RAD23B,
HELLS, MYCN, VAMP7, HOOK3, FGL2, IFFO2, CNIH3, RNF149, PBX3, RAPGEFL1, SPATS2L, SFTA3, SNX1, ANGPT2, PCNX1, PUM1, ASB7, TRPC5, NUMBL, LCORL, CHD7, GSK3B, MED12L, CHMP7, KMT2D,
DMRTA2, YAF2, MAML1, EBF3, FRMD3, ZBTB44, FZD8, HK2, PRICKLE2, DBT, INPP5F, DUSP16, LRRC8A, SPRYD3, SLC6A6, ANKRD13A, ARSJ, PCDH10, AMMECR1, LIMCH1, STAT5B, ADGRL2, SORBS1, SPPL3, ZNF365,
STAG2, BICD2, PHF21A, DPF1, SYT1, ZNF292, ARID2, TMEM106B, ZNF609, CALCRL, EBF1, CELF1, MME, ANK3, ZBTB41, CSMD1, COG5, SECISBP2L, STXBP5, TMEM132B, MRPS25, NR4A3, LMOD1, DCUN1D2, DCAF5,
ZDHHC3, CHL1, PLEKHA6, RIC3, ZBTB38, IRF1, TMPPE, MMP16, PHIP, ERG, TMEM236, CADM2, BRPF3, CACNA1E, NFIX, SSPN, CPEB4, TBL1XR1, QKI, HLF, SHC3, MATR3, NLK, KCNN3, SLC1A2,
ETS1, PGM3, POPDC1, ZNF704, ZNF740, GATAD2B, SHANK2, CA5B, DNAL1, WNT5A, VEZF1, LMO4, PURB, NFIA, PPARGC1A, RORA, SYNCRIP, ZNF24, NFAT5, ATXN7, SNTB1, DIXDC1, BSN, GATC, CPSF6,
ZNF512B, USP46, PIP4K2B, GABRG1, SMAD2

Gene set: hsa-miR-568
microRNA 568. microRNAs (miRNAs) are short (20-24 nt) non-coding RNAs that are involved in post-transcriptional regulation of gene expression in multicellular organisms by affecting both the stability and translation of mRNAs. miRNAs are transcribed by RNA polymerase II as part of capped and polyadenylated primary transcripts (pri-miRNAs) that can be either protein-coding or non-coding. The primary transcript is cleaved by the Drosha ribonuclease III enzyme to produce an approximately 70-nt stem-loop precursor miRNA (pre-miRNA), which is further cleaved by the cytoplasmic Dicer ribonuclease to generate the mature miRNA and antisense miRNA star (miRNA*) products. The mature miRNA is incorporated into a RNA-induced silencing complex (RISC), which recognizes target mRNAs through imperfect base pairing with the miRNA and most commonly results in translational inhibition or destabilization of the target mRNA. The RefSeq represents the predicted microRNA stem-loop. [provided by RefSeq, Sep 2009] (NCBI Entrez Gene Database, 693153)
Link: http://www.targetscan.org/cgi-bin/targetscan/vert_70/targetscan.cgi?mirg=hsa-miR-568
